# PID_NECTIN_PATHWAY

Organism: Rattus norvegicus
Source: MSigDB C2, Enrichment Map gene sets
Note: members projected from human orthologs

Genes (25):
- Afdn (afadin, adherens junction formation factor)
- Cdh1 (cadherin 1)
- Cldn1 (claudin 1)
- Crk (CRK proto-oncogene, adaptor protein)
- Ctnna1 (catenin alpha 1)
- Ctnnb1 (catenin beta 1)
- F11r (F11 receptor)
- Farp2 (FERM, ARH/RhoGEF and pleckstrin domain protein 2)
- Iqgap1 (IQ motif containing GTPase activating protein 1)
- Itgav (integrin subunit alpha V)
- Nectin1 (nectin cell adhesion molecule 1)
- Nectin2 (nectin cell adhesion molecule 2)
- Nectin3 (nectin cell adhesion molecule 3)
- Pdgfb (platelet derived growth factor subunit B)
- Pdgfrb (platelet derived growth factor receptor beta)
- Pik3r1 (phosphoinositide-3-kinase regulatory subunit 1)
- Pip5k1c (phosphatidylinositol-4-phosphate 5-kinase type 1 gamma)
- Ptk2 (protein tyrosine kinase 2)
- Ptprm (protein tyrosine phosphatase, receptor type, M)
- Rac1 (Rac family small GTPase 1)
- Rap1a (RAP1A, member of RAS oncogene family)
- Rap1b (RAP1B, member of RAS oncogene family)
- Src (SRC proto-oncogene, non-receptor tyrosine kinase)
- Tln1 (talin 1)
- Vav2 (vav guanine nucleotide exchange factor 2)
